# chondrosarcoma cell

Organism: Rattus norvegicus
Source: TISSUES (Jensen lab), knowledge channel; confidence from 1 to 5
Aspect: BrendaTissueOBO

Chondrosarcoma is a malignant tumor derived from cartilage cells or their precursors, but lacking direct osteoid formation; it occurs predominantly in the pelvis, femur, and shoulder girdle in middle-aged to older adults. It may be primary, arising from cartilage cells, or secondary to a pre-existing benign lesion.

Genes annotated directly: confidence 4, UniProtKB-RC (5):
Alx1, Chad, Prelp, Ssrp1, Tfec

Identifier: BTO:0000250
Parent terms: is a bone cancer cell; is a sarcoma cell
